Organism: Rattus norvegicus
Source: Rat Genome Database, Mammalian Phenotype annotations

Genes whose perturbation gives this phenotype (1):
- Csf1r (colony stimulating factor 1 receptor): PMID:30249809

Phenotype: decreased Langerhans cell number
reduction in the number of stellate dendritic cells of myeloid origin, that appear clear on light microscopy and has a dark-staining, indented nucleus and characteristic inclusions (Birbeck granules) in the cytoplasm; Langerhans cells are found principally in the stratum spinosum of the epidermis, but they also occur in other stratified epithelia and have been identified in the lung, lymph nodes, spleen, and thymus
Identifier: MP:0008119
Synonyms: decreased number of Langerhans cells; reduced Langerhans cell number; reduced number of Langerhans cells
Parent terms: is a decreased myeloid dendritic cell number; is a abnormal Langerhans cell number
